Organism: Mus musculus
Source: miEAA, GO Annotations indirect mature

microRNAs (26):
mmu-miR-105, mmu-miR-129-1-3p, mmu-miR-129-2-3p, mmu-miR-150-5p, mmu-miR-15a-5p, mmu-miR-1896, mmu-miR-1903, mmu-miR-1971, mmu-miR-1981-5p, mmu-miR-291a-3p, mmu-miR-294-3p, mmu-miR-295-3p, mmu-miR-301b-3p, mmu-miR-302a-3p, mmu-miR-302b-3p, mmu-miR-302d-3p, mmu-miR-3064-5p, mmu-miR-3083-5p, mmu-miR-3085-3p, mmu-miR-30e-5p, mmu-miR-3110-5p, mmu-miR-328-3p, mmu-miR-3473b, mmu-miR-5101, mmu-miR-5125,
mmu-miR-5127

microRNA set: spinal cord ventral commissure morphogenesis (GO:0021965)
